L-histidine transmembrane transporter activity
Canis lupus familiaris, Gene Ontology annotations

Enables the transfer of L-histidine from one side of a membrane to the other. L-histidine is 2-amino-3-(1H-imidazol-4-yl)propanoic acid.

Identifier: GO:0005290
Parent terms: is a aromatic amino acid transmembrane transporter activity; is a basic amino acid transmembrane transporter activity; is a L-amino acid transmembrane transporter activity; is a azole transmembrane transporter activity
Child terms with annotated genes: L-histidine, sodium:proton antiporter activity (1)
Aspect: molecular function
Evidence codes: IBA biological aspect of ancestor; IEA electronic annotation

Genes annotated directly (4):
- SLC15A4 (solute carrier family 15 member 4): enables, IEA
- SLC38A3 (solute carrier family 38 member 3): enables, IBA; IEA
- SLC66A1 (solute carrier family 66 member 1): enables, IBA; IEA
- SLC7A1 (solute carrier family 7 member 1): enables, IEA
